Organism: Homo sapiens
Source: Enrichr library TISSUES Experimental 2025
Set type: genes or proteins expressed in a tissue or cell type
Resource: https://tissues.jensenlab.org/Search

Genes (1028):
A1BG, ABCC9, ABCF1, ABCG4, ABHD14A-ACY1, ABI3BP, ABLIM3, ACADVL, ACO2, ACOT11, ACSL4, ACSM1, ACSS2, ACTL6A, ACTRT1, ADAD1, ADAM10, ADAMDEC1, ADAMTS20, ADGRG4, ADHFE1, ADI1, ADM2, ADSS1, ADTRP,
AFF2, AGBL2, AGTRAP, AHCYL1, AIM2, AK3, AKAIN1, AKAP1, ALDH2, ALLC, ALOXE3, AMER2, AMTN, ANAPC16, ANGPTL3, ANGPTL6, ANKRD2, ANKRD34B, ANKRD61, ANO3, ANXA2R, APBB3, APLP2, APOBEC2, APOBEC3A_B,
APOD, APPL1, AQP11, ARAF, ARGFX, ARHGEF28, ARID4B, ARSJ, ASB11, ASB2, ATP1A3, ATP1B1, ATP2A2, ATP2C2, ATP5F1A, ATP5ME, ATP5MJ, ATP5MK, ATP5PD, ATP5PF, ATP5PO, ATP6V1G2, AXDND1, B3GALNT1, B3GALT2,
B3GNT6, B4GALT2, BAAT, BAG2, BAG3, BANF2, BCAP29, BEND4, BGLAP, BHLHE41, BICDL2, BIRC7, BLCAP, BMP10, BMP3, BNIPL, BOD1, BORA, BPIFB6, BUB1, BUB1B, C1QB, C2CD4B, CABP5, CACNA1E,
CACNA1G, CACNA2D1, CACNA2D4, CALHM3, CALM2, CALML6, CAPN2, CARD14, CARTPT, CASP5, CATIP, CATSPERB, CATSPERG, CAVIN4, CBX1, CCDC15, CCDC150, CCDC159, CCDC160, CCDC172, CCDC183, CCDC184, CCDC27, CCDC42, CCDC60,
CCDC69, CCDC9B, CCKBR, CCL25, CCR9, CCRL2, CCSER2, CD163, CD320, CD36, CDC6, CDT1, CES5A, CFAP157, CFL2, CHCHD1, CHD4, CHRM1, CHRNA4, CHRND, CHRNE, CHST8, CHTOP, CIMAP1A, CIP2A,
CISD3, CKAP5, CKM, CKMT2, CLASP2, CLDN6, CLDN9, CLDND2, CLEC4C, CLIC1, CLIP4, CLPSL2, CLPTM1, CLYBL, CMC1, CMTM2, CNBP, CNOT11, CNPY1, CNTD1, CNTN2, CNTN3, COLQ, COMMD7, COPA,
COQ8A, COQ9, COX4I1, COX5A, COX5B, COX6A2, COX6B1, COX6C, COX7A1, COX7B, COXFA4, CPB1, CPSF6, CPXCR1, CREG1, CRH, CRIM1, CRKL, CRYBB3, CS, CSNK1A1L, CSRP3, CST9, CT47A10, CT47A2,
CT47B1, CTNNAL1, CTRB1, CUTC, CUX2, CXCL1, CYP2B6, CYP2W1, DACT2, DAPL1, DBX1, DCAF4L2, DCHS2, DCTN1, DDN, DDX23, DDX39B, DEFB121, DEPDC1B, DES, DGLUCY, DHRS9, DIRAS1, DIRAS2, DIS3L,
DLGAP2, DLX3, DMD, DMRT3, DNA2, DNAAF1, DNAAF6, DNAH10, DNAI7, DPPA2, DPY19L2, DRC10, DRC7, DRICH1, DUOXA1, DUSP3, DUSP9, DYNC1LI2, DYNLL2, ECH1, ECHS1, ECI1, ECI2, ECT2L, EFCAB10,
EFCAB3, EGLN1, EGR1, EIF2S3B, EIF3L, EIF4E1B, EMC4, EME1, EMX1, ENHO, ENO4, ENTPD8, EPDR1, EPHA1, EPHA10, EPHA6, EPHX3, ESPL1, ESPNL, ESYT3, ETFDH, ETFRF1, ETV1, ETV7, FAAP24,
FABP1, FABP12, FABP4, FAM133A, FAM168B, FAM171A2, FAM186A, FAM209A, FAM228B, FAM53A, FAM78B, FBXO32, FCHO1, FERMT2, FFAR2, FFAR4, FGA, FGF12, FGF17, FGF6, FGF7, FGG, FHDC1, FKBP9, FLNC,
FLOT1, FOXC2, FSIP2, FSTL4, FUCA1, FUS, FUT2, FXYD7, G0S2, GABARAP, GABRE, GARIN6, GATA4, GBX2, GCNT4, GFI1, GFPT1, GFRAL, GJA1, GJB6, GLI2, GLRA3, GLYAT, GLYR1, GMNC,
GNA15, GOLIM4, GOLT1A, GOT1L1, GPAA1, GPC2, GPR139, GPR141, GPR31, GPR50, GPR62, GPR63, GPR82, GPR88, GPRC5B, GPS2, GRAP, GRAPL, GRID2IP, GRIN2D, GRXCR2, GSPT1, GTF3C5, H1-1, H1-2,
H1-3, H1-4, H2AC12, H2BC18, H3-4, H3C13, HAL, HAS3, HBA2, HDGF, HHIPL2, HIGD2A, HINT1, HIPK4, HLA-A, HLA-B, HLA-DPA1, HLA-DRA, HLA-G, HMGB1, HNF4G, HNRNPH2, HOXB9, HOXD11, HOXD9,
HRC, HSD17B8, HSFX2, HSH2D, HSP90AA1, HSPA1A, HSPA1B, HSPB3, HSPB7, HTN3, HTR1A, HTR1D, HYAL4, ICA1, IDH2, IFITM2, IFITM3, IGFBP2, IGFL2, IGFN1, IGSF22, IL13, IL20, IL27, IL36R,
IL5RA, ILF2, IQCF5, IQSEC3, IRAK1BP1, IRF6, IRS4, ISCA1, ITGB8, KANK4, KASH5, KCNA7, KCNH5, KCNH7, KCNIP1, KCNJ10, KCNJ16, KCNJ6, KCNK16, KCNK18, KCNS2, KCTD4, KDM1A, KDM3A, KDM3B,
KHDC3L, KIAA0319, KIAA1549, KIF14, KIF19, KIF1C, KIF21B, KIF23, KIF25, KIFC1, KLF4, KLHDC8A, KLHL1, KLHL25, KLHL40, KLHL41, KLK10, KLRB1, KNCN, KNDC1, KPNA7, KRT37, KRT38, KRT71, KRT74,
KRTAP2-2, KRTAP20-3, KRTAP21-3, KRTAP23-1, KRTAP8-1, KRTCAP2, KXD1, LANCL3, LARP4B, LCE3D, LCE3E, LCE5A, LCT, LDB3, LDHAL6A, LEAP2, LEFTY1, LEKR1, LENEP, LGSN, LMOD1, LOC400499, LOXHD1, LRIT3, LRPAP1,
LRRC15, LRRC19, LRRC3, LRRC31, LRRC52, LRRC70, LRRC72, LRRC74A, LRRTM1, LUC7L2, LYNX1-SLURP2, LYPD5, LYPD6, LYZL1, LYZL2, MAFA, MAGED1, MAGED2, MAGED4B, MAP3K19, MAP4, MARCHF10, MB, MBD3L1, MBD3L3,
MBD3L4, MBD3L5, MCF2L2, MCTP2, MDH2, MEIOB, METTL27, MFAP5, MFF, MGST3, MICAL3, MMP16, MMUT, MORF4L2, MRAP, MRGPRD, MRGPRE, MRPL15, MRPL16, MRPL21, MRPL32, MRPL34, MRPL4, MRPL43, MRPL46,
MS4A8, MT1A, MT1X, MT2A, MTFR2, MTPN, MTRES1, MYBPC1, MYBPC3, MYBPHL, MYF5, MYH1, MYH15, MYH2, MYH6, MYH7, MYH8, MYL11, MYL2, MYL3, MYL4, MYL7, MYLK2, MYO15A, MYO1A,
MYO1H, MYOM2, MYOT, MYPN, NACA, NCAPH, NCMAP, NDST3, NDUFA1, NDUFA12, NDUFA3, NDUFA8, NDUFAF7, NDUFB1, NDUFB10, NDUFB11, NDUFB8, NDUFB9, NDUFC1, NDUFS2, NDUFS5, NDUFS6, NDUFV1, NDUFV2, NEK2,
NEK9, NFIX, NHERF2, NHERF4, NKPD1, NKX2-5, NKX3-2, NLRC4, NLRP12, NLRP14, NLRP7, NLRP9, NMBR, NME2, NMNAT2, NMUR2, NNT, NOBOX, NOXO1, NPEPPS, NPIPA2, NPIPA5, NPIPA8, NPIPA9, NPM1,
NR4A1, NT5DC4, NUB1, NUDT10, NUDT16L1, NUMA1, NUP133, NUP98, OAZ1, OBSCN, ODAD1, OPTC, OR10AD1, OR10K1, OR10K2, OR10Q1, OR2AK2, OR2D3, OR2T11, OR4K15, OR51T1, OR56B4, OR6F1, OR8S1, OSTM1,
OTOP1, OTP, OVCH1, OXTR, P2RX1, P4HA3, PABPN1, PADI3, PAGE1, PAGE3, PALS2, PARD6B, PARG, PARP6, PARVB, PBK, PCBP3, PCDHAC2, PCDHB1, PCDHB12, PCSK1, PCSK1N, PCSK4, PCYOX1, PDE7A,
PDK4, PDLIM3, PFDN1, PFKM, PHOSPHO1, PIF1, PIH1D2, PITPNB, PJA2, PJVK, PKIB, PLCH2, PLD4, PLEKHA7, PLEKHD1, PLEKHG4, PLEKHH1, PLK2, PLK4, PLK5, PLPP2, PLPPR5, PLSCR1, PLVAP, PMAIP1,
PNLIP, PNLIPRP3, PNPLA2, PNRC2, PODNL1, POLE4, POLR2L, PPDPFL, PPEF2, PPP1R10, PPP1R12B, PPP1R16A, PPP1R1A, PPP1R36, PPP1R3A, PPP2R3B, PPP3R1, PQBP1, PRDM14, PREB, PRG2, PRKAA2, PRM3, PRMT8, PROKR1,
PRR23A, PRR23B, PRR23C, PRR33, PRR36, PRRG2, PRSS36, PRSS53, PSENEN, PSKH2, PSME4, PTCH2, PTPN22, PURG, PXT1, PYCR2, PYGM, QPRT, RAB11A, RAB39A, RAB43, RACK1, RAD51C, RAD9B, RAI2,
RAMP2, RANBP17, RAPGEF1, RASGEF1A, RASSF6, RAX2, RBFOX1, RBFOX2, RBM11, RBM24, RBMX, RCOR3, REG1B, RETNLB, RHBDF1, RHPN2, RIPPLY1, RNASEK, RNF103-CHMP3, RNF113B, RNF148, RNF182, ROMO1, RPL10A, RPL18A,
RPL19, RPL22L1, RPL29, RPL31, RPL34, RPL35A, RPL37, RPL37A, RPL4, RPL6, RPL7, RPL7L1, RPLP0, RPLP1, RPS12, RPS16, RPS18, RPS19, RPS23, RPS24, RPS27, RPS9, RPUSD4, RRP36, RSPH14,
RSRC2, RTL4, RTN3, RTP2, RTP5, S100A1, SACK1E, SAMD7, SATB1, SBK3, SCARB2, SCGB1D2, SCN1A, SCN1B, SCN5A, SDR42E2, SEC23A, SELENOH, SELENOW, SEPTIN12, SERPINE2, SGCB, SGO1, SH2D5, SHISA7,
SHISA9, SIX1, SKOR1, SLAIN2, SLC10A2, SLC15A5, SLC17A3, SLC22A13, SLC22A24, SLC25A4, SLC25A46, SLC27A6, SLC29A4, SLC2A4, SLC35A4, SLC35F4, SLC36A3, SLC39A5, SLC44A2, SLC4A10, SLC4A8, SLC52A1, SLC5A1, SLC68A1, SLC6A17,
SLMAP, SMCP, SMN2, SMOC2, SMPDL3B, SMR3B, SMTNL1, SNAPC3, SNAPC4, SNRNP35, SNURF, SORBS1, SORT1, SOST, SOX1, SOX3, SP140, SPAG5, SPAM1, SPATA17, SPATA21, SPATA31D1, SPATA46, SPEG, SPHKAP,
SPIC, SPMAP2, SPMIP8, SPRY3, SRP14, SRPRA, SRRM2, SRRM4, SRSF6, SSMEM1, SSPN, SSTR3, SSU72, ST18, ST6GALNAC6, STAC3, STARD6, STATH, STEAP1, STPG3, STRA6, SUCLG2, SURF4, SVBP, SYCE1,
SYNGR2, SYNGR4, SYNM, SYNPO2, SYT6, TAAR1, TACR3, TARM1, TAS2R42, TAS2R60, TBC1D21, TBC1D7, TBX19, TBX20, TBX5, TCAF2, TCEA3, TCEAL8, TDO2, TDRD1, TEAD1, TEAD2, TEKT3, TENM2, TERB2,
TESC, TGFA, TGM5, THBS1, THRAP3, THSD7B, TIMM10, TLCD2, TLR9, TLX3, TM4SF5, TMA7, TMC2, TMC5, TMC7, TMED6, TMEM121B, TMEM14C, TMEM151A, TMEM167A, TMEM167B, TMEM179B, TMEM215, TMEM229B, TMEM256,
TMEM35B, TMEM61, TMIGD1, TMSB10, TMT1B, TMX2, TNFSF4, TNIP3, TNNC2, TNNI2, TNNT1, TNNT3, TOB2, TOMM20L, TOMM7, TP53AIP1, TPH2, TPM2, TRA2A, TRA2B, TRAK1, TRAP1, TRDN, TRIM46, TRIM54,
TRIM63, TRIM67, TRIM71, TRIP10, TRPM6, TSACC, TSC22D1, TSC22D3, TSPAN7, TTLL8, TUBB4B, TULP2, TVP23A, TXLNB, UACA, UBA3, UBA7, UBASH3A, UBASH3B, UBE2R2, UBE2U, UBFD1, UCN3, UGT3A2, ULBP2,
UNC5CL, UNC93A, UPP1, UQCC5, UQCR10, UQCRC1, UQCRFS1, UQCRH, UQCRQ, URI1, USF2, USP28, USP29, USP39, UTP11, VAV1, VDAC3, VEGFB, VEGFD, VSNL1, VSX2, VWA2, WDFY4, WDR88, WFDC10A,
WNT10A, WNT8A, XKRX, YIF1A, YPEL2, YPEL3, YPEL4, YPEL5, ZBTB38, ZBTB47, ZC3H12D, ZDHHC23, ZFP91, ZNF215, ZNF280A, ZNF280B, ZNF358, ZNF396, ZNF467, ZNF474, ZNF530, ZNF648, ZNF696, ZNF736, ZNF837,
ZP2, ZSCAN23, ZSWIM9

Set: VERTEBRATE MUSCULAR SYSTEM
